Opisthotonus
Homo sapiens, Harmonizome dataset DisGeNET Gene-Phenotype Associations

Severe hyperextension and spasticity in which an individual's head, neck and spinal column arch posteriorly. (Human Phenotype Ontology, HP_0002179)

Link: https://www.disgenet.org/browser/0/1/0/C0151818
Set type: phenotype
Association: gene-phenotype associations curated from genetic association studies
Measurement: genetic association by data aggregation from genome-wide association and other genetic association studies

Genes (32):
ACP2, ADSL, ALG11, ASPA, CARS2, CDK13, CLPB, CRLF1, CYB5R3, GBA1, GCDH, GLYCTK, GPHN, HPRT1, IL2, KCNJ6, KMT2B, MCCC1, MCCC2, MOCS1, MOCS2, NDE1, OPA1, PANK2, PHGDH,
PSAT1, PTS, SETBP1, TSEN2, TSEN54, TUFM, VPS53
